positive regulation of DNA damage response, signal transduction by p53 class mediator (GO:0043517)
Homo sapiens, miEAA, GO Annotations indirect mature

microRNAs (360):
hsa-let-7a-5p, hsa-let-7b-5p, hsa-let-7c-5p, hsa-let-7d-5p, hsa-let-7e-5p, hsa-let-7f-2-3p, hsa-let-7f-5p, hsa-let-7g-5p, hsa-let-7i-5p, hsa-miR-1-3p, hsa-miR-100-5p, hsa-miR-101-3p, hsa-miR-101-5p, hsa-miR-103a-3p, hsa-miR-106a-5p, hsa-miR-106b-5p, hsa-miR-1185-1-3p, hsa-miR-1185-2-3p, hsa-miR-1207-5p, hsa-miR-1244, hsa-miR-1255b-2-3p, hsa-miR-125b-5p, hsa-miR-126-3p, hsa-miR-126-5p, hsa-miR-1266-5p,
hsa-miR-1276, hsa-miR-1277-3p, hsa-miR-1277-5p, hsa-miR-1279, hsa-miR-1284, hsa-miR-1294, hsa-miR-1297, hsa-miR-1298-5p, hsa-miR-1306-5p, hsa-miR-130b-3p, hsa-miR-130b-5p, hsa-miR-132-3p, hsa-miR-138-1-3p, hsa-miR-140-5p, hsa-miR-142-5p, hsa-miR-146a-5p, hsa-miR-146b-5p, hsa-miR-1537-3p, hsa-miR-155-5p, hsa-miR-15a-5p, hsa-miR-15b-3p, hsa-miR-15b-5p, hsa-miR-16-5p, hsa-miR-17-5p, hsa-miR-181a-5p,
hsa-miR-181b-5p, hsa-miR-181c-5p, hsa-miR-181d-5p, hsa-miR-1827, hsa-miR-185-5p, hsa-miR-186-3p, hsa-miR-186-5p, hsa-miR-18a-3p, hsa-miR-18a-5p, hsa-miR-18b-5p, hsa-miR-1909-3p, hsa-miR-190a-3p, hsa-miR-190a-5p, hsa-miR-190b-5p, hsa-miR-1910-3p, hsa-miR-1913, hsa-miR-1914-5p, hsa-miR-192-5p, hsa-miR-193a-3p, hsa-miR-193b-3p, hsa-miR-194-5p, hsa-miR-195-5p, hsa-miR-197-3p, hsa-miR-19a-3p, hsa-miR-19b-3p,
hsa-miR-200b-3p, hsa-miR-200c-3p, hsa-miR-202-3p, hsa-miR-203a-3p, hsa-miR-205-5p, hsa-miR-208a-3p, hsa-miR-208b-3p, hsa-miR-20a-5p, hsa-miR-20b-5p, hsa-miR-211-3p, hsa-miR-2116-5p, hsa-miR-215-5p, hsa-miR-218-5p, hsa-miR-219b-3p, hsa-miR-22-5p, hsa-miR-223-3p, hsa-miR-223-5p, hsa-miR-23a-3p, hsa-miR-24-3p, hsa-miR-2467-3p, hsa-miR-25-5p, hsa-miR-26a-5p, hsa-miR-26b-5p, hsa-miR-27a-3p, hsa-miR-27b-3p,
hsa-miR-297, hsa-miR-29a-5p, hsa-miR-302a-3p, hsa-miR-302b-3p, hsa-miR-302c-3p, hsa-miR-302d-3p, hsa-miR-302e, hsa-miR-302f, hsa-miR-30a-5p, hsa-miR-30b-5p, hsa-miR-30c-5p, hsa-miR-30d-5p, hsa-miR-30e-5p, hsa-miR-31-3p, hsa-miR-31-5p, hsa-miR-3117-5p, hsa-miR-3125, hsa-miR-3129-3p, hsa-miR-3133, hsa-miR-3136-3p, hsa-miR-3144-3p, hsa-miR-3160-3p, hsa-miR-3169, hsa-miR-3175, hsa-miR-3185,
hsa-miR-3187-3p, hsa-miR-3201, hsa-miR-323a-3p, hsa-miR-324-3p, hsa-miR-331-3p, hsa-miR-335-3p, hsa-miR-335-5p, hsa-miR-338-5p, hsa-miR-340-5p, hsa-miR-3609, hsa-miR-3612, hsa-miR-3617-5p, hsa-miR-3646, hsa-miR-3651, hsa-miR-3662, hsa-miR-3684, hsa-miR-3688-3p, hsa-miR-372-3p, hsa-miR-373-3p, hsa-miR-374a-5p, hsa-miR-374b-3p, hsa-miR-375-3p, hsa-miR-376c-3p, hsa-miR-377-3p, hsa-miR-377-5p,
hsa-miR-378a-5p, hsa-miR-379-3p, hsa-miR-380-3p, hsa-miR-383-5p, hsa-miR-3916, hsa-miR-3924, hsa-miR-3929, hsa-miR-411-3p, hsa-miR-421, hsa-miR-424-5p, hsa-miR-425-5p, hsa-miR-4262, hsa-miR-4270, hsa-miR-4275, hsa-miR-429, hsa-miR-4302, hsa-miR-4307, hsa-miR-4311, hsa-miR-4316, hsa-miR-432-5p, hsa-miR-4432, hsa-miR-4435, hsa-miR-4438, hsa-miR-4441, hsa-miR-4454,
hsa-miR-4458, hsa-miR-4465, hsa-miR-4478, hsa-miR-448, hsa-miR-4487, hsa-miR-4495, hsa-miR-4500, hsa-miR-4509, hsa-miR-4517, hsa-miR-4518, hsa-miR-4519, hsa-miR-451b, hsa-miR-4524a-5p, hsa-miR-4524b-5p, hsa-miR-4528, hsa-miR-4537, hsa-miR-455-3p, hsa-miR-4649-3p, hsa-miR-4662a-5p, hsa-miR-4668-3p, hsa-miR-4677-5p, hsa-miR-4680-5p, hsa-miR-4686, hsa-miR-4695-5p, hsa-miR-4696,
hsa-miR-4699-3p, hsa-miR-4701-5p, hsa-miR-4706, hsa-miR-4714-3p, hsa-miR-4715-5p, hsa-miR-4716-5p, hsa-miR-4720-3p, hsa-miR-4722-5p, hsa-miR-4735-3p, hsa-miR-4738-3p, hsa-miR-4744, hsa-miR-4746-3p, hsa-miR-4747-3p, hsa-miR-4747-5p, hsa-miR-4749-5p, hsa-miR-4753-3p, hsa-miR-4763-3p, hsa-miR-4768-3p, hsa-miR-4775, hsa-miR-4777-5p, hsa-miR-4781-5p, hsa-miR-4791, hsa-miR-4795-3p, hsa-miR-4796-3p, hsa-miR-4804-3p,
hsa-miR-485-5p, hsa-miR-486-3p, hsa-miR-487a-3p, hsa-miR-488-5p, hsa-miR-497-5p, hsa-miR-499a-5p, hsa-miR-5007-3p, hsa-miR-5011-5p, hsa-miR-503-5p, hsa-miR-510-5p, hsa-miR-511-3p, hsa-miR-518d-5p, hsa-miR-518e-5p, hsa-miR-518f-5p, hsa-miR-5196-5p, hsa-miR-519a-5p, hsa-miR-519b-5p, hsa-miR-519c-5p, hsa-miR-519d-3p, hsa-miR-520a-3p, hsa-miR-520b-3p, hsa-miR-520c-3p, hsa-miR-520c-5p, hsa-miR-520d-3p, hsa-miR-520e-3p,
hsa-miR-520f-3p, hsa-miR-520g-3p, hsa-miR-520h, hsa-miR-522-5p, hsa-miR-523-5p, hsa-miR-526a-5p, hsa-miR-526b-3p, hsa-miR-543, hsa-miR-545-3p, hsa-miR-548ag, hsa-miR-548ah-5p, hsa-miR-548ai, hsa-miR-548ao-5p, hsa-miR-548ax, hsa-miR-548az-5p, hsa-miR-548ba, hsa-miR-548c-3p, hsa-miR-548e-5p, hsa-miR-548s, hsa-miR-548t-5p, hsa-miR-552-5p, hsa-miR-558, hsa-miR-5580-3p, hsa-miR-5583-3p, hsa-miR-5583-5p,
hsa-miR-5585-5p, hsa-miR-5590-3p, hsa-miR-5591-3p, hsa-miR-568, hsa-miR-5683, hsa-miR-5692a, hsa-miR-5697, hsa-miR-570-3p, hsa-miR-570-5p, hsa-miR-5700, hsa-miR-572, hsa-miR-576-3p, hsa-miR-577, hsa-miR-583, hsa-miR-587, hsa-miR-588, hsa-miR-589-3p, hsa-miR-589-5p, hsa-miR-590-3p, hsa-miR-602, hsa-miR-6074, hsa-miR-6081, hsa-miR-6083, hsa-miR-6086, hsa-miR-622,
hsa-miR-624-3p, hsa-miR-641, hsa-miR-643, hsa-miR-646, hsa-miR-647, hsa-miR-6499-3p, hsa-miR-650, hsa-miR-6502-3p, hsa-miR-6504-3p, hsa-miR-6511a-5p, hsa-miR-6516-5p, hsa-miR-658, hsa-miR-660-5p, hsa-miR-665, hsa-miR-6721-5p, hsa-miR-6722-3p, hsa-miR-6731-5p, hsa-miR-6746-5p, hsa-miR-6750-3p, hsa-miR-6754-5p, hsa-miR-6759-3p, hsa-miR-6771-5p, hsa-miR-6776-3p, hsa-miR-6777-5p, hsa-miR-6804-5p,
hsa-miR-6805-5p, hsa-miR-6808-5p, hsa-miR-6822-5p, hsa-miR-6834-3p, hsa-miR-6838-5p, hsa-miR-6840-3p, hsa-miR-6842-3p, hsa-miR-6859-5p, hsa-miR-6884-5p, hsa-miR-6889-5p, hsa-miR-6893-5p, hsa-miR-7-1-3p, hsa-miR-7-2-3p, hsa-miR-7151-3p, hsa-miR-7153-5p, hsa-miR-7155-3p, hsa-miR-7160-5p, hsa-miR-766-5p, hsa-miR-7854-3p, hsa-miR-802, hsa-miR-8063, hsa-miR-8070, hsa-miR-8076, hsa-miR-8084, hsa-miR-8085,
hsa-miR-8087, hsa-miR-8485, hsa-miR-888-5p, hsa-miR-892b, hsa-miR-92a-3p, hsa-miR-93-5p, hsa-miR-934, hsa-miR-940, hsa-miR-9500, hsa-miR-98-5p
